Organism: Danio rerio
Source: miRecords validated targets

Validated targets (1):
- rarab (retinoic acid receptor, alpha b): PMID 21787766

microRNA: dre-miR-196a
